# developmental dysplasia of the hip 1

Organism: Mus musculus
Source: Alliance of Genome Resources disease annotations
Evidence codes: IEA electronic annotation

A developmental dysplasia of the hip that is characterized by a shallow hip socket and that has material basis in variation in the chromosomal region 13q22.

Associated genes (1):
- Gdf5 (growth differentiation factor 5): implicated via orthology, IEA based on GDF5 (Hsa)

Identifier: DOID:0060931
Synonyms: DDH1
Parent terms: is a autosomal dominant disease; is a developmental dysplasia of the hip
